Organism: Homo sapiens
Source: Harmonizome dataset Pathway Commons Protein-Protein Interactions
Set type: interacting protein
Association: protein-protein associations from low-throughput or high-throughput protein-protein interaction data
Measurement: association by data aggregation

Genes (319):
ABLIM1, ACTC1, ACTG1, ADIPOR1, ADNP, AFAP1, AGAP3, AKAP8, ALMS1, AMER1, AMOT, AMOTL1, AMOTL2, AMPD2, ANAPC1, ANAPC5, ANXA2, APC, ARAF, ARHGEF2, ATP5MF, BAD, BAG2, BAG5, BAIAP2,
BEND4, BLTP3B, BRAF, CALM1, CAMK2D, CAMKK1, CAVIN1, CAVIN3, CBFB, CBL, CCDC6, CCDC77, CCDC85C, CCDC88C, CCP110, CCT3, CCT4, CCT5, CCT6A, CDC25C, CDC42EP1, CDK16, CDK17, CDK18, CDYL,
CEP170, CEP170B, CEP192, CEP250, CEP295, CEP72, CEP85, CEP89, CGN, CHCHD3, CKAP4, CLASP1, CLASP2, CNTROB, CPAP, CPVL, CRTC2, CRTC3, CSPP1, CTNNB1, CTNND1, CTPS1, CYC1, CYFIP2, CYLD,
DDX17, DDX6, DENND1A, DENND4A, DENND4C, DLG5, DMTN, DNAJB11, DNAJB12, DOCK11, ECPAS, ECSIT, EDC3, EEF1A1, EEF1A1P5, EEF1G, EIF4E2, EIF4ENIF1, ENTR1, EP400, EPB41L3, ERBIN, ERC1, ETV3, EVI5,
EXO1, FHL2, FLNA, FLNC, FN1, FOSL1, FOXO3, FOXP1, FUBP3, GANAB, GAPVD1, GARRE1, GIGYF1, GIGYF2, GRIP1, H4C6, HDAC4, HDAC5, HDAC7, HGS, HSPA1B, HSPB1, IGF2BP3, IRS2, IRS4,
JCAD, KIAA0930, KIAA1549, KIAA1671, KIF1B, KIF1C, KLC2, KLC4, KSR1, LARP1, LATS2, LGALS1, LIMA1, LIMD1, LIN7C, LMNA, LMO7, LUZP1, LZTS2, MAGI1, MAP2K1, MAP2K2, MAP3K2, MARK1, MARK2,
MARK3, MAST2, MAX, MIA3, MIPOL1, MOB1A, MPDZ, MPHOSPH9, MRPL53, MTMR12, MTREX, MYC, MYH9, MYO1C, MZT2B, NABP2, NADK, NAV1, NCKAP1, NCKAP5L, NCKIPSD, NDUFAF3, NDUFS2, NELFA, NELFB,
NF1, NIN, NINL, NME7, NONO, NOTCH1, NOTCH2, NUP160, NUP93, OFD1, OPA1, P3H1, PAK4, PALS1, PARD3, PARP8, PATJ, PCM1, PDLIM7, PDZD11, PFKFB2, PI4KB, PIK3C2A, PKP2, PKP4,
PLEKHA1, PLEKHA5, PLEKHA7, PLEKHG1, PPFIA1, PPFIBP1, PPM1H, PPP1R13B, PPP2R5D, PRPF6, PSMD2, PTPN13, PTPN14, PUM1, QPCTL, R3HDM1, R3HDM2, RAB11FIP1, RAB11FIP2, RADIL, RAF1, RALGPS2, RANBP2, RANGAP1, RAPGEF6,
RARS1, RASAL2, RBM15, RBMS2, RBPJ, RCN1, REEP4, RFC4, RICTOR, RIF1, RNF130, RPL13, RPS11, RPS27, RPS27L, RTKN, RUNX1, SACK1B, SAMD4A, SAMD4B, SDF2L1, SEC16A, SERPINH1, SH3BP4, SH3KBP1,
SH3PXD2A, SH3RF1, SH3RF3, SHKBP1, SHROOM3, SIPA1L1, SIPA1L2, SIPA1L3, SMC4, SMTN, SORBS1, SORBS2, SPICE1, SRGAP2, SRP9, SSBP1, SSR1, SSX2IP, STAM, STK3, STXBP4, TANC2, TBC1D1, TBC1D22A, TBC1D22B,
TBC1D4, TBC1D5, TBK1, TBKBP1, TCF12, TCHP, TF, TFAM, TJP1, TJP2, TKT, TNRC6B, TP53, TP53BP2, TPD52L1, TRIM21, TRIM27, TRIM32, TRIM37, TSC2, TSN, TTC28, TUBA1A, TUBA1C, TUBA4A,
TUBB, TXN, UBA52, UBC, USP54, USP7, USP8, VIPAS39, VPS33B, WNK1, YBX1, YWHAB, YWHAE, YWHAG, YWHAH, YWHAQ, YWHAZ, ZCCHC8, ZFP36L2

Set: PHLDB2
pleckstrin homology-like domain, family B, member 2.  (NCBI Entrez Gene Database, 90102)
Link: http://www.ncbi.nlm.nih.gov/gene/90102
